glycerone kinase activity
Sus scrofa, Gene Ontology annotations

Catalysis of the reaction: ATP + glycerone = ADP + glycerone phosphate + 2 H+.

Identifier: GO:0004371
Parent terms: is a kinase activity; is a phosphotransferase activity, alcohol group as acceptor
Aspect: molecular function
Evidence codes: EXP inferred from experiment; IBA biological aspect of ancestor; IEA electronic annotation

Genes annotated directly (1):
- TKFC (triokinase and FMN cyclase): enables, EXP PMID:7831203; IEA; IBA
